Phenotype: chemical compound accumulation: increased (1-(phosphoribosyl)imidazolecarboxamide)
Species: Saccharomyces cerevisiae S288C
Database: Saccharomyces Genome Database phenotype annotations
Parent terms: is a chemical compound accumulation: increased

Genes whose perturbation gives this phenotype (2):
- HIS7 (imidazoleglycerol-phosphate synthase): unspecified, classical genetics, indicative of a defect in histidine biosynthesis PMID:14190241
- HIS6 (1-(5-phosphoribosyl)-5- ((5-phosphoribosylamino)methylideneamino)imidazole-4-carboxamide isomerase HIS6): unspecified, classical genetics, indicative of a defect in histidine biosynthesis PMID:14190241
